Organism: Caenorhabditis elegans
Source: WormEnrichr library GO Molecular Function GeneRIF
Set type: genes linked to the term through PubMed papers that mention both

Genes (45):
- cyk-4 (Rac GTPase-activating protein 1)
- let-502 (Rho-associated protein kinase let-502)
- par-6 (Partitioning defective protein 6)
- nmy-2 (Myosin-11)
- rnf-5 (E3 ubiquitin ligase rnf-5;RING finger protein 5;RING-type E3 ubiquitin transferase)
- unc-89 (Muscle M-line assembly protein unc-89)
- unc-87 (Protein unc-87)
- pgl-1 (Guanyl-specific ribonuclease pgl-1)
- mrck-1 (Serine/threonine-protein kinase mrck-1;non-specific serine/threonine protein kinase)
- arx-2 (Actin-related protein 2)
- unc-98 (Zinc finger protein unc-98)
- nmy-1 (Myosin-11)
- glh-1 (ATP-dependent RNA helicase glh-1)
- cdc-42 (Cell division control protein 42 homolog)
- ccm-3 (Programmed cell death protein 10 homolog)
- mlc-4 (Myosin regulatory light chain)
- cpna-1 (Copine family protein 1)
- ttn-1 (Ig-like domain-containing protein;Titin;Titin homolog)
- gck-1 (Germinal center kinase 1;non-specific serine/threonine protein kinase)
- unc-73 (CRAL-TRIO domain-containing protein;DH domain-containing protein;Rho guanine nucleotide exchange factor 26;Triple functional domain protein)
- arx-1 (Actin-related protein 3)
- csn-5 (COP9 signalosome complex subunit 5)
- ina-1 (Integrin alpha ina-1)
- chc-1 (putative clathrin heavy chain 1)
- par-2 (RING-type domain-containing protein)
- ketn-1 (Kettin homolog)
- crml-1 (CARMIL pleckstrin homology domain-containing protein)
- rhgf-2 (DH domain-containing protein)
- unc-119 (Protein unc-119)
- dapk-1 (Death-associated protein kinase dapk-1;non-specific serine/threonine protein kinase)
- mig-2 (Ras-related C3 botulinum toxin substrate 1;Signal recognition particle protein)
- glp-1 (glp-1/Notch intracellular domain)
- ani-1 (Anillin-like protein 1)
- lgl-1 (Lethal giant larvae homologue 2 domain-containing protein)
- goa-1 (Guanine nucleotide-binding protein G(o) subunit alpha)
- rho-1 (Ras-like GTP-binding protein rhoA)
- let-99 (Protein let-99)
- rga-2 (Rho GTPase-activating protein 20)
- unc-96 (CRE-UNC-96 protein)
- ced-10 (Ras-related protein ced-10)
- cdc-37 (Hsp90 chaperone protein kinase-targeting subunit;putative Hsp90 co-chaperone cdc37)
- cgef-1 (DH domain-containing protein)
- mel-11 (cGMP-dependent protein kinase interacting domain-containing protein)
- unc-45 (UNC-45/Cro1/She4 central domain-containing protein)
- chin-1 (Chimerin 2)

Gene set: myosin binding (GO:0017022)
